microRNA set: Plec
Species: Mus musculus
Database: miEAA, miRTarBase mature

microRNAs (2):
- mmu-miR-24-3p
- mmu-miR-149-5p
